Organism: Saccharomyces cerevisiae S288C
Source: Gene Ontology annotations
Aspect: biological process
Evidence codes: IBA biological aspect of ancestor; IMP mutant phenotype

Genes annotated directly (2):
- ARR3 (Arr3p): involved in, IMP PMID:24291645; IBA
- FPS1 (Fps1p): involved in, IMP PMID:20026328

Further genes annotated to more specific terms (2):
FET3, FTR1

GO term: arsenite transport
The directed movement of arsenite into, out of or within a cell, or between cells, by means of some agent such as a transporter or pore.
Identifier: GO:0015700
Parent terms: is a transport
Child terms with annotated genes: arsenate ion transmembrane transport (2)
